# negative regulation of calcium ion transport

Organism: Bos taurus
Source: Gene Ontology annotations
Aspect: biological process
Evidence codes: IEA electronic annotation

Any process that stops, prevents, or reduces the frequency, rate or extent of the directed movement of calcium ions into, out of or within a cell, or between cells, by means of some agent such as a transporter or pore.

Genes annotated directly (3):
- INPP5K (inositol polyphosphate-5-phosphatase K): involved in, IEA
- PACSIN3 (protein kinase C and casein kinase substrate in neurons 3): involved in, IEA
- PLN (phospholamban): involved in, IEA

Further genes annotated to more specific terms (8):
EPO, FKBP1A, FKBP1B, CALM2, UCP2, MCUB, SLC30A1, CBARP

Identifier: GO:0051926
Synonyms: down regulation of calcium ion transport; down-regulation of calcium ion transport; downregulation of calcium ion transport; negative regulation of calcium transport
Parent terms: is a negative regulation of monoatomic ion transport; is a regulation of calcium ion transport
Regulates: negatively regulates calcium ion transport
Child terms with annotated genes: negative regulation of calcium ion import (1); negative regulation of calcium ion import into sarcoplasmic reticulum (1); negative regulation of calcium ion transmembrane transport (8)
